hereditary spastic paraplegia 62
Homo sapiens, Alliance of Genome Resources disease annotations

A hereditary spastic paraplegia that has material basis in mutation in the ERLIN1 gene on chromosome 10q24.

Identifier: DOID:0110813
Synonyms: autosomal recessive spastic paraplegia 62; autosomal recessive spastic paraplegia type 62; spastic paraplegia-62; SPG62
Parent terms: is a autosomal recessive disease; is a hereditary spastic paraplegia
Evidence codes: IAGP association of genotype and phenotype

Associated genes (1):
- ERLIN1 (ER lipid raft associated 1): implicated, IAGP
